Organism: Homo sapiens
Source: Harmonizome dataset HuGE Navigator Gene-Phenotype Associations
Set type: phenotype
Association: gene-phenotype associations by automated GWAS curation
Measurement: genetic association by text-mining

Genes (72):
- SFTPD (surfactant protein D)
- TLR2 (toll like receptor 2)
- FCGR2A (Fc gamma receptor IIa)
- CRP (C-reactive protein)
- TNF (tumor necrosis factor)
- VEGFA (vascular endothelial growth factor A)
- MS4A2 (membrane spanning 4-domains A2)
- CYBB (cytochrome b-245 beta chain)
- GSTM1 (glutathione S-transferase mu 1)
- MMP9 (matrix metallopeptidase 9)
- CCR5 (C-C motif chemokine receptor 5)
- CYP2E1 (cytochrome P450 family 2 subfamily E member 1)
- IL1RN (interleukin 1 receptor antagonist)
- AHR (aryl hydrocarbon receptor)
- MPO (myeloperoxidase)
- TLR9 (toll like receptor 9)
- LTA (lymphotoxin alpha)
- GCLC (glutamate-cysteine ligase catalytic subunit)
- IFNG (interferon gamma)
- CAT (catalase)
- NAMPT (nicotinamide phosphoribosyltransferase)
- DUOX2 (dual oxidase 2)
- MARCO (macrophage receptor with collagenous structure)
- MYLK (myosin light chain kinase)
- DUOX1 (dual oxidase 1)
- ABCB1 (ATP binding cassette subfamily B member 1)
- CCL5 (C-C motif chemokine ligand 5)
- KCNJ10 (potassium inwardly rectifying channel subfamily J member 10)
- HLA-G (major histocompatibility complex, class I, G)
- CFTR (CF transmembrane conductance regulator)
- IL12A (interleukin 12A)
- AGTR1 (angiotensin II receptor type 1)
- ACE (angiotensin I converting enzyme)
- MIF (macrophage migration inhibitory factor)
- TNFRSF1B (TNF receptor superfamily member 1B)
- CYBA (cytochrome b-245 alpha chain)
- NCF4 (neutrophil cytosolic factor 4)
- SERPINE1 (serpin family E member 1)
- SERPINA1 (serpin family A member 1)
- BLMH (bleomycin hydrolase)
- IL1B (interleukin 1 beta)
- FCGR3B (Fc gamma receptor IIIb)
- AGT (angiotensinogen)
- IL10 (interleukin 10)
- HBB (hemoglobin subunit beta)
- NOS3 (nitric oxide synthase 3)
- GSTP1 (glutathione S-transferase pi 1)
- KIFC1 (kinesin family member C1)
- EPHX1 (epoxide hydrolase 1)
- SFTPA1 (surfactant protein A1)
- FCGR3A (Fc gamma receptor IIIa)
- ADRB2 (adrenoceptor beta 2)
- GSTT1 (glutathione S-transferase theta 1)
- SFTPA2 (surfactant protein A2)
- MMP1 (matrix metallopeptidase 1)
- TLR4 (toll like receptor 4)
- ICAM1 (intercellular adhesion molecule 1)
- MBL2 (mannose binding lectin 2)
- MTHFR (methylenetetrahydrofolate reductase)
- NCF2 (neutrophil cytosolic factor 2)
- CYP1A1 (cytochrome P450 family 1 subfamily A member 1)
- VDR (vitamin D receptor)
- HMOX1 (heme oxygenase 1)
- NCF1 (neutrophil cytosolic factor 1)
- CYSLTR1 (cysteinyl leukotriene receptor 1)
- FOXI1 (forkhead box I1)
- IL1A (interleukin 1 alpha)
- SOD2 (superoxide dismutase 2)
- IL6 (interleukin 6)
- SFTPB (surfactant protein B)
- CCR3 (C-C motif chemokine receptor 3)
- IL4 (interleukin 4)

Gene set: Pneumonia
A lung disease that involves lung parenchyma or alveolar inflammation and abnormal alveolar filling with fluid (consolidation and exudation). It results from a variety of causes including infection with bacteria, viruses, fungi or parasites, and chemical or physical injury to the lungs. It is accompanied by fever, chills, cough, and difficulty in breathing. (Human Disease Ontology, DOID_552)
